# renal fibrosis

Organism: Mus musculus
Source: Mouse Genome Informatics, Mammalian Phenotype annotations of single-gene genotypes

formation of fibrous tissue in the kidney as a result of repair or a reactive process

Genes whose perturbation gives this phenotype (26):
- Orm2 (orosomucoid 2): Orm2<tm1(KOMP)Vlcg>/Orm2<tm1(KOMP)Vlcg> PMID:32651445
- Ermp1 (endoplasmic reticulum metallopeptidase 1): Ermp1<em1Gjom>/Ermp1<+> PMID:39873175
- Sprr2f (small proline-rich protein 2F): Sprr2f<em1Jadb>/Sprr2f<em1Jadb> PMID:33017192
- Pkd1 (polycystin 1, transient receptor potential channel interacting): Pkd1<tm1.1Pcha>/Pkd1<tm1.1Pcha> PMID:23064367; Pkd1<tm1Shh>/Pkd1<tm1.1Pcha> PMID:23064367
- Entpd1 (ectonucleoside triphosphate diphosphohydrolase 1): Entpd1<tm1Rdr>/Entpd1<tm1Rdr> PMID:10470077
- Man2a1 (mannosidase 2, alpha 1): Man2a1<tm1Jxm>/Man2a1<tm1Jxm> PMID:11158608
- Agtr1a (angiotensin II receptor, type 1a): Agtr1a<tm1Ecl>/Agtr1a<tm1Ecl> PMID:17607364
- Sdccag8 (serologically defined colon cancer antigen 8): Sdccag8<em1Lji>/Sdccag8<em1Lji> PMID:35503560; Sdccag8<em2Lji>/Sdccag8<em2Lji> PMID:35503560
- Ptgis (prostaglandin I2 (prostacyclin) synthase): Ptgis<tm1Tada>/Ptgis<tm1Tada> PMID:12403673
- Vav2 (vav guanine nucleotide exchange factor 2): Vav2<tm1Tnr>/Vav2<tm1Tnr> PMID:17202406
- Sclt1 (sodium channel and clathrin linker 1): Sclt1<Tg(CAG-sb10)1Dla>/Sclt1<Tg(CAG-sb10)1Dla> PMID:28486600
- Uox (urate oxidase): Uox<tm1Bay>/Uox<tm1Bay> PMID:11316859
- Vav3 (vav guanine nucleotide exchange factor 3): Vav3<tm1Xrb>/Vav3<tm1Xrb> PMID:16767097
- Rbm7 (RNA binding motif protein 7): Rbm7<em1Aki>/Rbm7<em1Aki> PMID:32187520
- Pkhd1 (polycystic kidney and hepatic disease 1): Pkhd1<tm1Gwu>/Pkhd1<tm1Gwu> PMID:18235088
- Pfkfb2 (6-phosphofructo-2-kinase/fructose-2,6-biphosphatase 2): Pfkfb2<tm1.2Dap>/Pfkfb2<tm1.2Dap> PMID:32884050
- Hras (Hras proto-oncogene, GTPase): Hras<tm2Xbr>/Hras<tm2Xbr> PMID:18483625
- Lepr (leptin receptor): Lepr<db>/Lepr<db> PMID:36863097
- Lat (linker for activation of T cells): Lat<tm1.1Mal>/Lat<tm1.1Mal> PMID:29902238
- Nphp1 (nephronophthisis 1 (juvenile) homolog (human)): Nphp1<em1Lisu>/Nphp1<em1Lisu> PMID:34415307
- Kl (klotho): Kl<tm1.2Tel>/Kl<tm1.2Tel> PMID:22878961
- Umod (uromodulin): Umod<tm1Xrw>/Umod<tm1Xrw> PMID:17898038
- Rtn3 (reticulon 3): Rtn3<tm1Yanr>/Rtn3<tm1Yanr> PMID:35596061
- Mtss1 (MTSS I-BAR domain containing 1): Mtss1<tm1Pla>/Mtss1<tm1Pla> PMID:21406566
- Aprt (adenine phosphoribosyl transferase): Aprt<tm1Jat>/Aprt<tm1Jat> PMID:8643571; Aprt<tm1Vri>/Aprt<tm1Vri> PMID:9776749
- Nphp3 (nephronophthisis 3 (adolescent)): Nphp3<pol>/Nphp3<pol>

Further genes annotated to more specific terms (54):
- Aga (aspartylglucosaminidase)
- Agt (angiotensinogen)
- Agtr2 (angiotensin II receptor, type 2)
- Aqp2 (aquaporin 2)
- Cd151 (CD151 antigen)
- Cd1d1 (CD1d1 antigen)
- Clu (clusterin)
- Col4a3 (collagen, type IV, alpha 3)
- Col4a4 (collagen, type IV, alpha 4)
- Col4a5 (collagen, type IV, alpha 5)
- Crb3 (crumbs family member 3)
- Crim1 (cysteine rich transmembrane BMP regulator 1)
- Dact3 (dishevelled-binding antagonist of beta-catenin 3)
- Dcn (decorin)
- Fan1 (FANCD2/FANCI-associated nuclease 1)
- Fbln7 (fibulin 7)
- Fgl2 (fibrinogen-like protein 2)
- Fryl (FRY like transcription coactivator)
- Gdnf (glial cell line derived neurotrophic factor)
- Glis2 (GLIS family zinc finger 2)
- Grhpr (glyoxylate reductase/hydroxypyruvate reductase)
- Hspa5 (heat shock protein family A (Hsp70) member 5)
- Kcnn4 (potassium intermediate/small conductance calcium-activated channel, subfamily N, member 4)
- Kcp (kielin/chordin-like protein)
- Kctd1 (potassium channel tetramerisation domain containing 1)
- Lama5 (laminin, alpha 5)
- Lbr (lamin B receptor)
- Lep (leptin)
- Lgmn (legumain)
- Lin7c (lin-7 homolog C, crumbs cell polarity complex component)
- Magi2 (membrane associated guanylate kinase, WW and PDZ domain containing 2)
- Man2c1 (mannosidase, alpha, class 2C, member 1)
- Mas1 (MAS1 proto-oncogene, G protein-coupled receptor)
- Mir204 (microRNA 204)
- Mitf (melanogenesis associated transcription factor)
- Mocos (molybdenum cofactor sulfurase)
- Mpv17 (MpV17 mitochondrial inner membrane protein)
- Myo1e (myosin IE)
- Nos3 (nitric oxide synthase 3, endothelial cell)
- Nphs1 (nephrosis 1, nephrin)
- Pdss2 (prenyl (solanesyl) diphosphate synthase, subunit 2)
- Ptgs2 (prostaglandin-endoperoxide synthase 2)
- Rasal1 (RAS protein activator like 1 (GAP1 like))
- Ren1 (renin 1 structural)
- Rrm2b (ribonucleotide reductase M2 B (TP53 inducible))
- Slc2a9 (solute carrier family 2 (facilitated glucose transporter), member 9)
- Smad3 (SMAD family member 3)
- Tmem218 (transmembrane protein 218)
- Tnfrsf13b (tumor necrosis factor receptor superfamily, member 13b)
- Trpv5 (transient receptor potential cation channel, subfamily V, member 5)
- Upk1a (uroplakin 1A)
- Wt1 (WT1 transcription factor)
- Wwtr1 (WW domain containing transcription regulator 1)
- Xdh (xanthine dehydrogenase)

Identifier: MP:0003985
Synonyms: kidney fibrosis
Parent terms: is a abnormal kidney morphology
Child terms with annotated genes: renal interstitial fibrosis (55); renal glomerulus fibrosis (11)
